apoptotic process (GO:0006915)
Caenorhabditis elegans, WormEnrichr library GO Biological Process 2018

Set type: genes annotated to a Gene Ontology biological process

Genes (24):
- hda-4 (Histone deacetylase 4)
- csp-1 (Caspase A subunit p16)
- cdk-5 (Cyclin-dependent-like kinase 5)
- cnt-1 (ANK_REP_REGION domain-containing protein;Arf-GAP with coiled-coil, ANK repeat and PH domain-containing protein 2;Truncated cnt-1)
- fis-2 (FIS1-related protein fis-2)
- ced-4 (Cell death protein 4)
- egl-1 (Programmed cell death activator egl-1)
- cps-6 (Endonuclease G, mitochondrial)
- klf-1 (Kruppel-like factor 1)
- ced-3 (Cell death protein 3 subunit p17)
- ces-2 (Transcription factor ces-2)
- cdl-1 (Histone RNA hairpin-binding protein)
- eor-2 (EOR-2)
- cyn-13 (Peptidyl-prolyl cis-trans isomerase;Peptidyl-prolyl cis-trans isomerase E)
- ndx-4 (Bis(5'-nucleosyl)-tetraphosphatase)
- fis-1 (FIS1-related protein fis-1)
- hsp-60 (Chaperonin homolog Hsp-60, mitochondrial;Heat shock protein 60)
- eor-1 (C2H2-type domain-containing protein;Zinc finger protein)
- drp-1 (Dynamin-1-like protein drp-1)
- dct-1 (NIP3 homolog)
- ced-2 (Cell death abnormality protein 2;SH3 domain-containing protein)
- ced-11 (Protein ced-11)
- csp-2 (Putative inactive caspase subunit p14)
- brc-1 (Breast cancer type 1 susceptibility protein homolog;RING-type E3 ubiquitin transferase BRCA1)
